ATP5MC1 (Homo sapiens): relations recorded in MSigDB transcription factor motif sets

ATP5MC1 has its expression controlled by AR; EGR4; ESRRA; MYC; MYCN; PAX8; RORA; RXRB; SF1; SP3; SPI1; VSX1; YY1.